microRNA set: Epstein-Barr virus infection
Species: Mus musculus
Database: miEAA, KEGG mature

microRNAs (310):
mmu-let-7a-5p, mmu-let-7b-5p, mmu-let-7c-5p, mmu-let-7d-5p, mmu-let-7e-5p, mmu-let-7f-5p, mmu-let-7g-5p, mmu-let-7i-5p, mmu-miR-101a-3p, mmu-miR-103-3p, mmu-miR-105, mmu-miR-106a-5p, mmu-miR-106b-5p, mmu-miR-107-3p, mmu-miR-10a-5p, mmu-miR-10b-5p, mmu-miR-1187, mmu-miR-1188-5p, mmu-miR-1192, mmu-miR-1194, mmu-miR-1195, mmu-miR-1197-3p, mmu-miR-1198-5p, mmu-miR-1199-5p, mmu-miR-122-5p,
mmu-miR-1224-5p, mmu-miR-124-3p, mmu-miR-125a-5p, mmu-miR-125b-2-3p, mmu-miR-125b-5p, mmu-miR-126a-3p, mmu-miR-126a-5p, mmu-miR-128-3p, mmu-miR-129-1-3p, mmu-miR-129-2-3p, mmu-miR-129-5p, mmu-miR-1306-5p, mmu-miR-133a-3p, mmu-miR-133a-5p, mmu-miR-134-5p, mmu-miR-136-5p, mmu-miR-138-5p, mmu-miR-141-3p, mmu-miR-142a-3p, mmu-miR-143-3p, mmu-miR-144-3p, mmu-miR-145a-5p, mmu-miR-146a-3p, mmu-miR-146a-5p, mmu-miR-146b-5p,
mmu-miR-148a-3p, mmu-miR-148b-3p, mmu-miR-149-5p, mmu-miR-150-5p, mmu-miR-152-3p, mmu-miR-155-5p, mmu-miR-15a-5p, mmu-miR-16-5p, mmu-miR-17-5p, mmu-miR-181a-5p, mmu-miR-181b-5p, mmu-miR-181c-5p, mmu-miR-181d-5p, mmu-miR-182-5p, mmu-miR-185-5p, mmu-miR-188-3p, mmu-miR-1894-5p, mmu-miR-1896, mmu-miR-1897-3p, mmu-miR-1897-5p, mmu-miR-1904, mmu-miR-190a-5p, mmu-miR-1927, mmu-miR-1930-5p, mmu-miR-194-5p,
mmu-miR-1941-5p, mmu-miR-1943-5p, mmu-miR-1953, mmu-miR-1955-3p, mmu-miR-195a-5p, mmu-miR-1960, mmu-miR-1961, mmu-miR-1968-5p, mmu-miR-1969, mmu-miR-199a-3p, mmu-miR-19a-3p, mmu-miR-19b-3p, mmu-miR-1a-3p, mmu-miR-1b-5p, mmu-miR-200b-3p, mmu-miR-200c-3p, mmu-miR-201-5p, mmu-miR-202-3p, mmu-miR-203-3p, mmu-miR-204-5p, mmu-miR-205-5p, mmu-miR-208a-3p, mmu-miR-208a-5p, mmu-miR-208b-3p, mmu-miR-20a-5p,
mmu-miR-20b-5p, mmu-miR-210-3p, mmu-miR-214-3p, mmu-miR-216a-5p, mmu-miR-216b-5p, mmu-miR-21a-5p, mmu-miR-221-3p, mmu-miR-222-3p, mmu-miR-223-3p, mmu-miR-23a-3p, mmu-miR-23b-3p, mmu-miR-24-3p, mmu-miR-26a-5p, mmu-miR-27a-3p, mmu-miR-291a-3p, mmu-miR-291a-5p, mmu-miR-291b-3p, mmu-miR-291b-5p, mmu-miR-294-3p, mmu-miR-295-3p, mmu-miR-296-3p, mmu-miR-297a-5p, mmu-miR-297b-3p, mmu-miR-297b-5p, mmu-miR-297c-5p,
mmu-miR-298-5p, mmu-miR-29a-3p, mmu-miR-29b-1-5p, mmu-miR-29b-3p, mmu-miR-29c-3p, mmu-miR-301b-3p, mmu-miR-302a-3p, mmu-miR-302b-3p, mmu-miR-302d-3p, mmu-miR-3057-3p, mmu-miR-3058-5p, mmu-miR-3064-5p, mmu-miR-3068-5p, mmu-miR-3071-5p, mmu-miR-3074-1-3p, mmu-miR-3075-5p, mmu-miR-3077-3p, mmu-miR-3079-5p, mmu-miR-3082-3p, mmu-miR-3082-5p, mmu-miR-3085-3p, mmu-miR-3086-3p, mmu-miR-3087-3p, mmu-miR-3089-5p, mmu-miR-3095-5p,
mmu-miR-3097-3p, mmu-miR-3098-3p, mmu-miR-30a-5p, mmu-miR-30c-5p, mmu-miR-30e-5p, mmu-miR-31-5p, mmu-miR-3100-5p, mmu-miR-3102-3p, mmu-miR-3104-5p, mmu-miR-3105-3p, mmu-miR-3106-5p, mmu-miR-3108-5p, mmu-miR-3110-5p, mmu-miR-320-3p, mmu-miR-324-3p, mmu-miR-326-3p, mmu-miR-328-3p, mmu-miR-329-3p, mmu-miR-330-5p, mmu-miR-331-3p, mmu-miR-335-5p, mmu-miR-338-5p, mmu-miR-339-5p, mmu-miR-340-5p, mmu-miR-342-3p,
mmu-miR-342-5p, mmu-miR-344-3p, mmu-miR-344c-3p, mmu-miR-344f-3p, mmu-miR-3470a, mmu-miR-3471, mmu-miR-3473a, mmu-miR-3473c, mmu-miR-3473d, mmu-miR-3474, mmu-miR-3475-3p, mmu-miR-34a-5p, mmu-miR-34b-5p, mmu-miR-350-3p, mmu-miR-351-5p, mmu-miR-3572-3p, mmu-miR-362-3p, mmu-miR-362-5p, mmu-miR-367-3p, mmu-miR-376b-3p, mmu-miR-377-3p, mmu-miR-378a-3p, mmu-miR-381-3p, mmu-miR-3965, mmu-miR-3967,
mmu-miR-409-3p, mmu-miR-410-5p, mmu-miR-425-5p, mmu-miR-429-3p, mmu-miR-434-3p, mmu-miR-449a-5p, mmu-miR-450b-3p, mmu-miR-450b-5p, mmu-miR-451a, mmu-miR-455-3p, mmu-miR-455-5p, mmu-miR-466a-3p, mmu-miR-466a-5p, mmu-miR-466b-3p, mmu-miR-466b-5p, mmu-miR-466c-3p, mmu-miR-466c-5p, mmu-miR-466d-3p, mmu-miR-466d-5p, mmu-miR-466e-3p, mmu-miR-466e-5p, mmu-miR-466f, mmu-miR-466f-3p, mmu-miR-466f-5p, mmu-miR-466g,
mmu-miR-466h-3p, mmu-miR-466h-5p, mmu-miR-466i-3p, mmu-miR-466i-5p, mmu-miR-466j, mmu-miR-466k, mmu-miR-466l-3p, mmu-miR-466l-5p, mmu-miR-466m-3p, mmu-miR-466m-5p, mmu-miR-466n-3p, mmu-miR-466n-5p, mmu-miR-466o-3p, mmu-miR-466o-5p, mmu-miR-466p-3p, mmu-miR-466p-5p, mmu-miR-466q, mmu-miR-467a-5p, mmu-miR-467f, mmu-miR-467g, mmu-miR-486a-5p, mmu-miR-486b-5p, mmu-miR-489-3p, mmu-miR-491-5p, mmu-miR-493-3p,
mmu-miR-495-3p, mmu-miR-497a-5p, mmu-miR-499-5p, mmu-miR-500-3p, mmu-miR-501-3p, mmu-miR-503-5p, mmu-miR-505-5p, mmu-miR-509-5p, mmu-miR-5098, mmu-miR-5101, mmu-miR-511-3p, mmu-miR-5110, mmu-miR-5113, mmu-miR-5114, mmu-miR-5116, mmu-miR-5119, mmu-miR-5124a, mmu-miR-5125, mmu-miR-5127, mmu-miR-5128, mmu-miR-5133, mmu-miR-5135, mmu-miR-539-3p, mmu-miR-540-3p, mmu-miR-541-5p,
mmu-miR-544-3p, mmu-miR-544-5p, mmu-miR-546, mmu-miR-547-3p, mmu-miR-568, mmu-miR-590-5p, mmu-miR-654-3p, mmu-miR-665-3p, mmu-miR-669b-5p, mmu-miR-669f-3p, mmu-miR-669m-3p, mmu-miR-669m-5p, mmu-miR-673-3p, mmu-miR-674-5p, mmu-miR-677-5p, mmu-miR-692, mmu-miR-695, mmu-miR-697, mmu-miR-706, mmu-miR-709, mmu-miR-712-5p, mmu-miR-717, mmu-miR-758-3p, mmu-miR-759, mmu-miR-7b-5p,
mmu-miR-804, mmu-miR-873a-5p, mmu-miR-875-5p, mmu-miR-876-5p, mmu-miR-878-5p, mmu-miR-882, mmu-miR-9-5p, mmu-miR-92a-3p, mmu-miR-93-5p, mmu-miR-98-5p
